# MP:0008392 decreased primordial germ cell number

Organism: Mus musculus
Source: Enrichr library MGI Mammalian Phenotype 2017
Set type: genes associated with a phenotype

Genes (23):
Ctdnep1, Nanos3, Zfx, Rest, Larp7, Kif18a, Prdm1, Brip1, Ror2, Lin28a, Fancl, Bmp4, Smad1, Mad2l2, Ddx4, Bmp8b, Tial1, Kitl, Smad5, Wnt5a, Pin1, Mcm9, Cxcr4
